GO term: apolipoprotein A-I binding
Species: Gallus gallus
Database: Gene Ontology annotations
Description: Binding to apolipoprotein A-I.
Identifier: GO:0034186
Parent terms: is a apolipoprotein binding
Aspect: molecular function
Evidence codes: IEA electronic annotation

Genes annotated directly: enables, IEA (4):
ABCA1, SCARB1, HSPD1, LCAT
